Organism: Homo sapiens
Source: Human Phenotype Ontology gene annotations

Genes with this phenotype in their diseases (2):
- CHST3 (carbohydrate sulfotransferase 3): spondyloepiphyseal dysplasia with congenital joint dislocations (OMIM:143095)
- FLNB (filamin B): Larsen syndrome (OMIM:150250)

Phenotype: Multiple carpal ossification centers
A delay in the process of formation and maturation of the epiphysis of one or more long bones.
Identifier: HP:0006067
Synonyms: Multiple carpal ossification centres
Parent terms: is a Abnormality of carpal bone ossification
